Organism: Mus musculus
Source: DIANA-TarBase v9

Targets supported by HITS-CLIP (4):
Dnajc16 Fbxw2 Ptdss1 Wbp1l

microRNA: mmu-miR-3092-5p
